Organism: Homo sapiens
Source: Enrichr library PFOCR Pathways 2023
Set type: genes read from a pathway figure of a published paper
Resource: https://pfocr.wikipathways.org/

Genes (20):
- IFI204
- IFI213
- IFI206
- IFI16 (interferon gamma inducible protein 16)
- TBK1 (TANK binding kinase 1)
- IFI214
- IFI211
- MNDAL
- IFI207
- IFI203-PS
- IFI209
- HDAC6 (histone deacetylase 6)
- IFI208
- TRIM25 (tripartite motif containing 25)
- IFI203
- AIM2 (absent in melanoma 2)
- MAVS (mitochondrial antiviral signaling protein)
- IRF3 (interferon regulatory factor 3)
- CGAS (cyclic GMP-AMP synthase)
- IFI205

Gene list: PMC5346041 F1
Study: PMC5346041
